Organism: Homo sapiens
Source: TransmiR v3, ChIP-seq

Level 1: binding at a predicted promoter (130):
- hsa-mir-5692c-2
- hsa-mir-4734
- hsa-mir-4696
- hsa-mir-10394
- hsa-mir-564
- hsa-mir-6810
- hsa-mir-1185-2
- hsa-mir-6508
- hsa-mir-6752
- hsa-mir-6515
- hsa-mir-487b
- hsa-mir-3613
- hsa-mir-4757
- hsa-mir-889
- hsa-mir-6073
- hsa-mir-6796
- hsa-mir-6886
- hsa-mir-5004
- hsa-mir-548f-3
- hsa-mir-10395
- hsa-mir-15a
- hsa-mir-4437
- hsa-mir-101-2
- hsa-mir-6730
- hsa-mir-422a
- hsa-mir-4479
- hsa-mir-5192
- hsa-mir-6825
- hsa-mir-1243
- hsa-mir-4793
- hsa-mir-3163
- hsa-mir-568
- hsa-mir-548h-2
- hsa-mir-4738
- hsa-mir-1301
- hsa-mir-24-1
- hsa-mir-27b
- hsa-mir-4466
- hsa-mir-1302-10
- hsa-mir-7-3
- hsa-mir-6772
- hsa-mir-2467
- hsa-mir-3928
- hsa-mir-1302-3
- hsa-mir-10396a
- hsa-mir-539
- hsa-mir-3124
- hsa-mir-4690
- hsa-mir-658
- hsa-mir-1305
- hsa-mir-4754
- hsa-mir-655
- hsa-mir-26b
- hsa-mir-4716
- hsa-mir-7161
- hsa-mir-4440
- hsa-mir-8075
- hsa-mir-6750
- hsa-mir-339
- hsa-mir-146b
- hsa-mir-4638
- hsa-mir-608
- hsa-mir-9898
- hsa-mir-548aw
- hsa-mir-6806
- hsa-mir-10398
- hsa-mir-3921
- hsa-mir-5093
- hsa-mir-5187
- hsa-mir-93
- hsa-mir-8082
- hsa-mir-6749
- hsa-mir-640
- hsa-mir-153-1
- hsa-mir-3648-2
- hsa-mir-3128
- hsa-mir-4660
- hsa-mir-4503
- hsa-mir-4678
- hsa-mir-4785
- hsa-mir-25
- hsa-mir-381
- hsa-mir-5087
- hsa-mir-106b
- hsa-mir-6859-2
- hsa-mir-3064
- hsa-mir-649
- hsa-mir-4522
- hsa-mir-1271
- hsa-mir-6883
- hsa-mir-197
- hsa-mir-1296
- hsa-mir-16-1
- hsa-mir-626
- hsa-mir-1538
- hsa-mir-612
- hsa-mir-12122
- hsa-mir-486-1
- hsa-mir-4781
- hsa-mir-3150a
- hsa-mir-3191
- hsa-mir-12119
- hsa-mir-21
- hsa-mir-6081
- hsa-mir-1185-1
- hsa-mir-4520-2
- hsa-mir-12136
- hsa-mir-558
- hsa-mir-4441
- hsa-mir-3150b
- hsa-mir-4726
- hsa-mir-4530
- hsa-mir-23b
- hsa-mir-5047
- hsa-mir-6721
- hsa-mir-6814
- hsa-mir-544a
- hsa-mir-4746
- hsa-mir-6745
- hsa-mir-4728
- hsa-mir-4477a
- hsa-mir-942
- hsa-mir-6753
- hsa-mir-7976
- hsa-mir-6842
- hsa-mir-6724-3
- hsa-mir-4317
- hsa-mir-613
- hsa-mir-885
- hsa-mir-1234

Level 2: binding at a promoter supported by high-throughput data (178):
hsa-mir-103a-1, hsa-mir-1181, hsa-mir-1236, hsa-mir-1253, hsa-mir-1268b, hsa-mir-1278, hsa-mir-1288, hsa-mir-1289-1, hsa-mir-1292, hsa-mir-1303, hsa-mir-1307, hsa-mir-1322, hsa-mir-1539, hsa-mir-17, hsa-mir-18a, hsa-mir-1914, hsa-mir-19a, hsa-mir-19b-1, hsa-mir-20a, hsa-mir-2110, hsa-mir-2277, hsa-mir-2278, hsa-mir-26a-2, hsa-mir-2909, hsa-mir-301a,
hsa-mir-30b, hsa-mir-30d, hsa-mir-3115, hsa-mir-3130-2, hsa-mir-3136, hsa-mir-3140, hsa-mir-3144, hsa-mir-3146, hsa-mir-3153, hsa-mir-3157, hsa-mir-3158-1, hsa-mir-3160-1, hsa-mir-3177, hsa-mir-3179-1, hsa-mir-3179-4, hsa-mir-3181, hsa-mir-3192, hsa-mir-32, hsa-mir-320a, hsa-mir-324, hsa-mir-33a, hsa-mir-3607, hsa-mir-3610, hsa-mir-3651, hsa-mir-3653,
hsa-mir-3654, hsa-mir-3655, hsa-mir-3662, hsa-mir-3677, hsa-mir-3680-1, hsa-mir-3691, hsa-mir-3912, hsa-mir-3917, hsa-mir-4315-1, hsa-mir-4315-2, hsa-mir-4326, hsa-mir-4434, hsa-mir-4438, hsa-mir-4448, hsa-mir-4451, hsa-mir-4453, hsa-mir-4461, hsa-mir-4485, hsa-mir-4506, hsa-mir-4512, hsa-mir-4517, hsa-mir-454, hsa-mir-4642, hsa-mir-4644, hsa-mir-4646,
hsa-mir-4657, hsa-mir-4720, hsa-mir-4721, hsa-mir-4723, hsa-mir-4727, hsa-mir-4729, hsa-mir-4730, hsa-mir-4742, hsa-mir-4744, hsa-mir-4745, hsa-mir-4748, hsa-mir-4750, hsa-mir-4753, hsa-mir-4765, hsa-mir-4774, hsa-mir-4779, hsa-mir-4782, hsa-mir-4786, hsa-mir-4796, hsa-mir-484, hsa-mir-499a, hsa-mir-5001, hsa-mir-5009, hsa-mir-5089, hsa-mir-5091,
hsa-mir-5094, hsa-mir-544b, hsa-mir-548ar, hsa-mir-548d-1, hsa-mir-548e, hsa-mir-548l, hsa-mir-548o-2, hsa-mir-548u, hsa-mir-550a-1, hsa-mir-562, hsa-mir-5697, hsa-mir-580, hsa-mir-586, hsa-mir-588, hsa-mir-591, hsa-mir-597, hsa-mir-609, hsa-mir-6125, hsa-mir-628, hsa-mir-630, hsa-mir-635, hsa-mir-636, hsa-mir-638, hsa-mir-641, hsa-mir-647,
hsa-mir-6501, hsa-mir-6506, hsa-mir-6514, hsa-mir-6516, hsa-mir-659, hsa-mir-6733, hsa-mir-6735, hsa-mir-6748, hsa-mir-6751, hsa-mir-6758, hsa-mir-6759, hsa-mir-6766, hsa-mir-6780a, hsa-mir-6781, hsa-mir-6783, hsa-mir-6786, hsa-mir-6793, hsa-mir-6798, hsa-mir-6802, hsa-mir-6803, hsa-mir-6804, hsa-mir-6805, hsa-mir-6812, hsa-mir-6816, hsa-mir-6817,
hsa-mir-6833, hsa-mir-6834, hsa-mir-6837, hsa-mir-6847, hsa-mir-6849, hsa-mir-6850, hsa-mir-6851, hsa-mir-6855, hsa-mir-6859-3, hsa-mir-6862-1, hsa-mir-6862-2, hsa-mir-6869, hsa-mir-6873, hsa-mir-6877, hsa-mir-6878, hsa-mir-6884, hsa-mir-6889, hsa-mir-7109, hsa-mir-7111, hsa-mir-761, hsa-mir-762, hsa-mir-8077, hsa-mir-877, hsa-mir-92a-1, hsa-mir-933,
hsa-mir-939, hsa-mir-940, hsa-mir-95

Transcription factor: FOXK1 (forkhead box K1)
